lysosome
Sus scrofa, Gene Ontology annotations

A small lytic vacuole that has cell cycle-independent morphology found in most animal cells and that contains a variety of hydrolases, most of which have their maximal activities in the pH range 5-6. The contained enzymes display latency if properly isolated. About 40 different lysosomal hydrolases are known and lysosomes have a great variety of morphologies and functions.

Identifier: GO:0005764
Parent terms: is a lytic vacuole
Child terms with annotated genes: lysosomal membrane (234); primary lysosome (9); secondary lysosome (20); endolysosome (13); mast cell granule (2); lysosomal lumen (18); cytolytic granule (12); UDP-N-acetylglucosamine-lysosomal-enzyme N-acetylglucosaminephosphotransferase complex (1)
Aspect: cellular component
Evidence codes: IBA biological aspect of ancestor; IDA direct assay; IEA electronic annotation; ISS sequence or structural similarity

Genes annotated directly (22):
- ATP6V1A (ATPase H+ transporting V1 subunit A): located in, ISS
- CHMP2B (charged multivesicular body protein 2B): colocalizes with, IEA
- CTSB (cathepsin B): is active in, IBA | located in, ISS; IEA
- CTSD (cathepsin D): is active in, IBA | located in, IEA; ISS
- CTSK (cathepsin K): located in, IDA PMID:11082042; IEA
- ELAPOR1 (endosome-lysosome associated apoptosis and autophagy regulator 1): colocalizes with, IBA; IEA
- GALNS (galactosamine (N-acetyl)-6-sulfatase): is active in, IEA | located in, IEA; ISS
- GFAP (glial fibrillary acidic protein): colocalizes with, IDA PMID:20797626
- GJA1 (gap junction protein alpha 1): located in, IDA (part of multinucleated giant cell) PMID:22470101
- GLB1 (galactosidase beta 1): is active in, IBA; IEA | located in, IEA
- HEXB (hexosaminidase subunit beta): is active in, IBA | located in, ISS; IEA
- HYAL1 (hyaluronidase 1): is active in, IEA | located in, IEA; ISS
- ITM2C (integral membrane protein 2C): located in, ISS
- KLHL22 (kelch like family member 22): colocalizes with, IEA | located in, IEA
- MLC1 (modulator of VRAC current 1): located in, ISS
- MYO5A (myosin VA): colocalizes with, IEA
- NEU1 (neuraminidase 1): located in, IEA; ISS | is active in, IBA
- PLD3 (phospholipase D family member 3): is active in, IEA | located in, IEA
- PSAP (prosaposin): is active in, IBA | located in, IEA; ISS
- RAMP3 (receptor activity modifying protein 3): colocalizes with, IEA
- SPNS1 (SPNS lysolipid transporter 1, lysophospholipid): is active in, IEA | located in, IEA
- TMEM59 (transmembrane protein 59): is active in, IBA | located in, ISS

Genes annotated directly: is active in, IBA | located in, IEA (34):
- AGA (aspartylglucosaminidase)
- AP5S1 (adaptor related protein complex 5 subunit sigma 1)
- CLN3 (CLN3 lysosomal/endosomal transmembrane protein, battenin)
- CST7 (cystatin F)
- CTSC (cathepsin C)
- DPP7 (dipeptidyl peptidase 7)
- DRAM2 (DNA damage regulated autophagy modulator 2)
- EPDR1 (ependymin related 1)
- EPG5 (ectopic P-granules 5 autophagy tethering factor)
- GALC (galactosylceramidase)
- GLMP (glycosylated lysosomal membrane protein)
- GNS (glucosamine (N-acetyl)-6-sulfatase)
- HEXA (hexosaminidase subunit alpha)
- IDS (iduronate 2-sulfatase)
- LAMTOR4 (late endosomal/lysosomal adaptor, MAPK and MTOR activator 4)
- MFSD1 (major facilitator superfamily domain containing 1)
- NAPSA (napsin A aspartic peptidase)
- NEU4 (neuraminidase 4)
- PLA2G15 (phospholipase A2 group XV)
- PPT1 (palmitoyl-protein thioesterase 1)
- PRSS16 (serine protease 16)
- RAB7B (RAB7B, member RAS oncogene family)
- RAB9A (RAB9A, member RAS oncogene family)
- RILP (Rab interacting lysosomal protein)
- RRAGA (Ras related GTP binding A)
- RRAGB (Ras related GTP binding B)
- RRAGC (Ras related GTP binding C)
- RRAGD (Ras related GTP binding D)
- SGSH (N-sulfoglucosamine sulfohydrolase)
- SIDT2 (SID1 transmembrane family member 2)
- SMPD1 (sphingomyelin phosphodiesterase 1)
- TMEM175 (transmembrane protein 175)
- TPP1 (tripeptidyl peptidase 1)
- UNC93B1 (unc-93 homolog B1, TLR signaling regulator)

Genes annotated directly: located in, IEA (154):
SNX6, ABCB9, RNF183, VMA22, DTX3L, CTSL, NAAA, SRC, VPS13C, TRPM2, SLC11A1, NBR1, P15466, ABCA2, VPS18, TLR7, MEAK7, CHID1, SCARB2, ADA, PDE1C, HCK, MFSD12, UVRAG, RPTOR,
PSAPL1, PLD4, VPS36, TMEM106B, CHIT1, SNX1, ACE, PRCP, SNX14, LGMN, CREG1, VPS4A, CD1D, RNASE2, TSC2, BACE1, TMEM25, WWOX, PLEKHM1, DEPDC5, ARSG, CTSA, CLN5, ANK2, NAGA,
TNFAIP3, ASAH1, LAMP5, CALCRL, GLA, MCRS1, PLD1, GUSB, ATP13A2, GGA3, SIAE, PSEN2, FUCA1, ANK3, CD63, PLBD1, RPS6KC1, A0A287B9Z5, GRN, ANKRD27, TRIP10, LAMP1, SLC38A9, LAPTM5, RNF152,
LARS1, RUFY4, SLC48A1, IL4I1, CLTA, ABCA5, GAA, KCMF1, CPQ, ARSK, VPS16, PCSK9, VPS41, KCNQ1, CD68, PRDX6, CTSF, HLA-DOB, PLEKHF1, LOC110255300, SNX16, CTSZ, VMA12, HPSE, TRIM29,
DNASE2B, TPCN2, MANBA, TMEM192, ZFYVE26, NCSTN, MTOR, CTBS, PCYOX1, VAMP8, A0A287A5K8, ATP6AP2, INSR, SLCO2A1, CTSO, LAMP2, TRPV3, CTSS, RASEF, GPC3, TLR8, CD74, LMBRD1, TMEM97, HYAL2,
A0A8D2BP27, SLC35F6, NPRL3, LRRK2, F1SUK9, MPO, A0ACM8RBK2, TCIRG1, VOPP1, LOC110258578, LAMP3, SQSTM1, MARCHF3, SHKBP1, SPG11, CAPN1, HAS2, RAB38, LOC100739840, SMURF2, ZNRF2, UNC13D, CTNS, PPT2, TFRC,
RB1CC1, LOC110258579, ARRDC3, ARSA

Genes annotated directly: located in, IEA; ISS (9):
- DNASE2 (deoxyribonuclease 2, lysosomal)
- FTH1 (ferritin heavy chain 1)
- GBA1 (glucosylceramidase beta 1)
- IFNAR1 (interferon alpha and beta receptor subunit 1)
- IL1B (interleukin 1 beta)
- LDLR (low density lipoprotein receptor)
- NPC1 (NPC intracellular cholesterol transporter 1)
- PIP4K2A (phosphatidylinositol-5-phosphate 4-kinase type 2 alpha)
- RNASE6 (ribonuclease A family member 6)

Genes annotated directly: is active in, IBA (13):
NEU3 SIDT1 RAB32 MARCHF1 AP5M1 ACP4 MAN2B1 RAB9B MARCHF8 SLC17A5 MAN2B2 FYCO1 NEU2

Genes annotated directly: is active in, IEA (10):
- BLOC1S2 (biogenesis of lysosomal organelles complex 1 subunit 2)
- BORCS5 (BLOC-1 related complex subunit 5)
- BORCS7 (BLOC-1 related complex subunit 7)
- DBNDD2 (dysbindin domain containing 2)
- HYAL4 (hyaluronidase 4)
- IRGQ (immunity related GTPase Q)
- MAPKAP1 (MAPK associated protein 1)
- MFSD2A (MFSD2 lysolipid transporter A, lysophospholipid)
- RNF167 (ring finger protein 167)
- TMEM163 (transmembrane protein 163)

Genes annotated directly: located in, ISS; IEA (11):
- CRYAB (crystallin alpha B)
- CTSH (cathepsin H)
- CTSV (cathepsin V)
- CXCR4 (C-X-C motif chemokine receptor 4)
- IFI30 (IFI30 lysosomal thiol reductase)
- LAMTOR5 (late endosomal/lysosomal adaptor, MAPK and MTOR activator 5)
- NPC2 (NPC intracellular cholesterol transporter 2)
- RAB27A (RAB27A, member RAS oncogene family)
- RAB3A (RAB3A, member RAS oncogene family)
- RAP2B (RAP2B, member of RAS oncogene family)
- TLR9 (toll like receptor 9)

Shown not to apply (1):
- SIGLEC1 (sialic acid binding Ig like lectin 1): located in, IDA PMID:21359217

Further genes annotated to more specific terms (188):
A0A286ZZS9, A0A287AF21, A0A5G2QYT7, A0A8W4FB28, A0A8W4FLU3, A0A8W4FM29, ABCB6, ABCD1, ABCD4, ABHD6, ACP2, ADAM8, ANXA6, ARF1, ARF5, ARF6, ARL8A, ARL8B, ATP10B, ATP1A1, ATP1B1, ATP6V0D1, ATP6V0D2, ATP6V1G1, ATRAID,
ATXN3, AZU1, B2M, BORCS8, BRI3, CALR, CD1B, CDIP1, CEP192, CHMP1A, CHMP2A, CHMP4A, CHMP5, CHMP6, CLCN3, CLCN5, CLCN6, CLCN7, CLNK, CYB561A3, DEPTOR, ELANE, F1SG22, F1SJA8, FASLG,
FLCN, FNIP1, FNIP2, FTL, GNLY, GNPTG, GPR137, GPR137B, GPR137C, GPR155, GZMA, GZMB, HGSNAT, HSPA8, ITFG2, KCNK6, KICS2, LAMTOR1, LAMTOR2, LAMTOR3, LAPTM4A, LAPTM4B, LOC100154844, LOC100521743, LRRC8A,
LRRC8E, M6PR, MARCHF2, MCOLN1, MCOLN3, MITF, MLST8, MPEG1, MROH1, MYO7A, NAGLU, NCOA4, NKG7, NPRL2, NSG1, OCA2, OSBPL10, OSBPL11, OSBPL9, OSTM1, P15980, P15981, P15983, P2RX4, PDGFRB,
PIK3C3, PIP4P1, PIP4P2, PLA2G4E, PLEKHM2, PRF1, PRTN3, RAB12, RAB30, RAB39A, RAB39B, RAB44, RAB7A, RAP2A, RHEB, RNASET2, RNF13, RNF19B, SAR1A, SAR1B, SEC13, SERPINB1, SESN2, SLA-DMA, SLA-DMB,
SLA-DQB1, SLC11A2, SLC12A9, SLC15A3, SLC15A4, SLC17A9, SLC26A11, SLC2A6, SLC30A2, SLC30A3, SLC31A2, SLC37A3, SLC38A7, SLC39A14, SLC39A8, SLC45A1, SLC49A4, SLC66A1, SNRNP70, SORT1, SPAAR, SPAG9, SPPL2A, SPPL2B, SPPL2C,
SRGN, STING1, STX17, STXBP2, SYT7, SZT2, TAB2, TASL, TBC1D7, TECPR1, TFE3, TFEB, TIAL1, TM4SF5, TM6SF1, TM9SF1, TMEM165, TMEM44, TMEM45B, TMEM63A, TMEM63B, TMEM63C, TMEM79, TMEM9, TMEM9B,
TPCN1, TRIM23, TSC1, TSPAN1, UBA1, UBXN6, VAMP7, VPS11, VPS13A, VPS33B, VTI1B, WDR24, WDR59
